Gene list: 9823299-Figure3
Species: Homo sapiens
Database: Enrichr library GeneSigDB
Study: PMID:9823299
Set type: gene signatures transcribed from tables of published papers
Resource: https://pubmed.ncbi.nlm.nih.gov/22110038/

Genes (23):
- ALPL (alkaline phosphatase, biomineralization associated)
- ATF3 (activating transcription factor 3)
- CDK4 (cyclin dependent kinase 4)
- CSE1L (chromosome segregation 1 like)
- CTSH (cathepsin H)
- DHFR (dihydrofolate reductase)
- ENG (endoglin)
- FEN1 (flap structure-specific endonuclease 1)
- H2AZ1 (H2A.Z variant histone 1)
- IGFBP2 (insulin like growth factor binding protein 2)
- MSH2 (mutS homolog 2)
- MYBL2 (MYB proto-oncogene like 2)
- MYCL (MYCL proto-oncogene, bHLH transcription factor)
- MYCN (MYCN proto-oncogene, bHLH transcription factor)
- MYL4 (myosin light chain 4)
- NGFR (nerve growth factor receptor)
- PCNA (proliferating cell nuclear antigen)
- POLE (DNA polymerase epsilon, catalytic subunit)
- POU2F1 (POU class 2 homeobox 1)
- SNRPB (small nuclear ribonucleoprotein polypeptides B and B1)
- STAT5A (signal transducer and activator of transcription 5A)
- TCF3 (transcription factor 3)
- TRAP1 (TNF receptor associated protein 1)
